# MRPL22

Organism: Homo sapiens
Source: miEAA, miRTarBase mature

microRNAs (7):
- hsa-miR-26b-5p
- hsa-miR-4519
- hsa-miR-4735-5p
- hsa-miR-4738-3p
- hsa-miR-510-3p
- hsa-miR-6499-3p
- hsa-miR-653-5p
